Relations of Homo sapiens ABHD4 in curated interaction databases, through Pathway Commons

ABHD4 interacts with AURKAIP1 (IntAct/BioGRID) [PMID 32296183]; BNIP2 (IntAct/BioGRID) [PMID 32296183]; CMTM5 (IntAct/BioGRID) [PMID 32296183]; COL4A5 (IntAct/BioGRID) [PMID 32296183]; CSNK2B (IntAct/BioGRID) [PMID 21900206]; DERL1 (IntAct/BioGRID) [PMID 32296183]; DGAT2L6 (IntAct/BioGRID) [PMID 32296183]; HTATIP2 (IntAct/BioGRID) [PMID 32296183]; IGFBP5 (IntAct/BioGRID) [PMID 32296183]; INSIG2 (IntAct/BioGRID) [PMID 32296183]; NEK4 (IntAct/BioGRID) [PMID 25798074]; PLIN3 (IntAct/BioGRID) [PMID 32296183]; RABAC1 (IntAct/BioGRID) [PMID 32296183]; REEP5 (IntAct/BioGRID) [PMID 32296183]; TK1 (IntAct/BioGRID) [PMID 21900206].